Disease: carnitine-acylcarnitine translocase deficiency
Species: Saccharomyces cerevisiae S288C
Database: Alliance of Genome Resources disease annotations
Description: A lipid metabolism disorder characterized by impaired long-chain fatty acid ozidation resulting in fasting-induced hypoketotic hypoglycemia, hyperammonemia, elevated creatine kinase and transaminases, dicarboxylic aciduria, very low free carnitine and abnormal acylcarnitine profile with marked elevation of the long-chain acylcarnitines that has material basis in homozygous or compound heterozygous mutation in the SLC25A20 gene on chromosome 3p21.31.
Identifier: DOID:0111585
Synonyms: CACTD; CACT Deficiency; Carnitine-Acylcarnitine Carrier Deficiency; SLC25A20-RELATED CONDITION
Parent terms: is a autosomal recessive disease; is a lipid metabolism disorder
Evidence codes: IEA electronic annotation

Associated genes (1):
- CRC1 (carnitine:acyl carnitine antiporter): implicated via orthology, IEA based on SLC25A20 (Hsa)
